Immunologic Deficiency Syndromes
Homo sapiens, Enrichr library GeDiPNet 2023

Set type: genes associated with a disease
Resource: http://gedipnet.bicnirrh.res.in/

Genes (184):
ACD ACTB ADA2 AGL AGPAT2 AICDA ANTXR2 AP3D1 ARVCF ATM ATRX BCL10 BCR BLM BLNK BSCL2 BTK C11orf65 C1QB C3 C4A C5 C8A C8B C9
CACNA1C CARD11 CARD9 CAV1 CAVIN1 CD19 CD247 CD28 CD36 CD3D CD3E CD3G CD40 CD40LG CD79A CD79B CD81 CDC42 CDH23 CFD CFH CFTR CHD1 CHD7 CLCA4
COG6 COMT CORO1A CPLX1 CR2 CRKL CTBP1 CTLA4 CTPS1 CUL4B CYBA CYBB DCTN4 DKC1 DNMT3B DOCK2 EPG5 FCGR3A FCN3 FGFRL1 FOS FOXN1 GATA1 GATA2 GP1BB
HBB HIRA HYOU1 ICOS IFNGR1 IFNGR2 IGHM IGLL1 IKBKB IKBKG IKZF1 IL12B IL12RB1 IL21 IL21R IL2RA IL2RB IRAK4 IRF2BP2 IRF7 IRF8 ISG15 JMJD1C LAMTOR2 LAT
LCK LEPR LETM1 LMNB2 LRBA LRRC8A LYST MAGT1 MALT1 MAPK1 MBTPS2 MEIS2 MMUT MS4A1 MYC MYD88 MYH7 MYOC MYOCOS MYSM1 NBAS NCF1 NCF2 NFE2L2 NFKB1
NFKB2 NHEJ1 NSD2 ORAI1 PARN PGM3 PIK3CD PIK3R1 PKP1 POLE POMP PPARG PRKCD PRPS1 RAB27A RAC2 RAG1 RAG2 RASGRP1 RNF168 RREB1 RTEL1 SEC24C SH2D1A SHANK3
SIK3 SIN3A SKIC2 SKIC3 SLC46A1 SP110 STAT1 STIM1 STK4 STX1A TBX1 TCF3 TERT TFRC TGFB1 TINF2 TNFRSF13B TNFRSF13C TNFRSF1B TNFRSF4 TNFSF12 TYK2 UFD1 UNC119 UNG
UROS USP8 WAS WHCR WIPF1 XIAP XRCC4 ZAP70 ZBTB24
